Organism: Homo sapiens
Source: GTRD 20.06 (part 1 of 4)
Method: at least one ChIP-seq meta-cluster of the factor in the promoter, -1000 to +100 bp from the transcription start site

Bound genes (9918):
ZNF782, EIF4A2, ENDOV, OTP, FTL, WRAP53, NT5E, HS3ST2, SLBP, C1orf50, PRDM11, SEC14L1, MAPKAPK5, MOSMO, FAAH2, GABARAPL1, M6PR, PTDSS2, SCRIB, EPRS1, MYBL2, AC104662.2, PAK1, SENP3, MRPL58,
SS18, NLRX1, ENSG00000261431, GIPR, LINC01511, DDX52, MSMP, CETN2, ATM, GCA, CTDSP2, PLEC, PTPN4, PWP1, IQCB1, SPTLC1, ENSG00000272562, MAN2C1, GRIA2, ACIN1, MYH10, ARMH1, ABR, TMEM45B, TRIM4,
PSMD3, NKIRAS1, TMEM167B-DT, ZEB1, NET1, BRD7, HLA-DMA, AL365356.4, PNN, EID2B, TRPM7, PDK3, URB2, ZNF721, GGNBP2, UBE2E1, PRR5, ZCRB1, AP000350.5, ENSG00000216775, GNL1, CDS2, PPP4R3B, ASB8, PSMD12,
TOX4, FPGT-TNNI3K, KLHL27, RANBP2, EIF4EBP3, TUBD1, LINC01275, ZNF83, DTX2, LOC124904048, NORAD, NMRAL1, H2BC11, ALKBH8, CPNE8, COPS4, SMIM15, ERP44, PRLHR, UBE2K, ANKRD9, ENSG00000259235, SUGT1, TIRAP, TOGARAM1,
PSTK, VPS33A, ATG10, EPS8, EXD2, FAM222A, ENSG00000233058, PRR3, CCDC91, NPLOC4, TCERG1, C2orf69, CDC123, CHAC1, FBXO28, SSBP2, GOLGB1, RBBP6, RBFOX2, CCDC32, USP18, RELN, ZNRF3, STEAP1, POU2F2,
SERPINA11, CHEK2, DCXR, ENSG00000230955, AL645608.1, ELAC1, AL445490.1, ZYG11B, MAP4K4, NUTM2B-AS1, DENND4C, ADSS1, CARD14, PHTF1, PPP2R2A, ENSG00000250770, SEPTIN7, CKAP4, ENSG00000244573, NRDE2, ENTPD1-AS1, ACVR1, ENSG00000182621, KLK11, KIF23-AS1,
CALCOCO1, JAGN1, STYK1, OPA1, CLSTN3, SLC25A1, ENSG00000227540, CARMIL1, ATG16L1, EMC1-AS1, ENSG00000231703, ADPRM, WRAP73, MXRA7, SCAMP2, DEPP1, LRRC8D, PIGK, MAPK1, SPECC1, TACO1, CCDC38, KNOP1, RNF187, SCRN3,
RNVU1-31, H1-5, CDRT15P3, MTERF4, INHBE, ZNF687, TMEM45A, PTPRU, IAH1, AGPS-DT, ERV3-1, HISLA, CDC25A, TDRD3, GBA2, PGM2, ENSG00000236514, ENTPD2, SMARCAL1, MAD2L1BP, ENSG00000277782, UROS, AAGAB, CKS2, TIMCC,
MAPKAP1, CT75, TUT4, AC136618.1, IQCC, HOXD3, TTLL5, AC009133.4, AL663074.1, SNORD58A, QTMAN, ATXN7, SDC4, ZNF24, LOC645967, GSDMD, ENSG00000253330, NSUN6, C3, PPP3CB-AS1, ZNF609, ENSG00000259171, RFX3, ANKRD63, ENSG00000234494,
ZNF37A, PDCD2L, ZC3H11A, C1QTNF8, WDR25, FAM151B-DT, ZDHHC16, LSM8, SMDT1, CCDC112, ENSG00000280277, PITPNA, WDR46, RELA, MEAK7, TIA1, PFDN4, TDRKH-AS1, ATXN7L3, CCNI, RCC2, KCTD9, SEC31A, C15orf40, GFUS,
RNVU1-6, IL34, FADS3, AP000347.2, HOXB9, RPAP1, NCOA3, UHMK1, PAFAH1B2, CLTA, PGGT1B, GINM1, RHBDD3, METTL15, ENSG00000234535, UXT, ENSG00000228782, ARSL, TRIM73, MIR5696, BIN1, HMOX2, HMGA1, ZNF266, TAF3,
CCR10, CNOT11, DNAAF8, PNMA8A, DIXDC1, NCBP2, HSDL2, LINC01117, BTBD7, VWA8, MCRIP1, ERAL1, LOC105371083, DDA1, ENSG00000261423, CRYL1, NUP188, UTP20, LOC124900193, ZFPM1, MRPL55, MGRN1, SF3A3, TEN1, AC017083.1,
NENF, PDPK1, SPPL2B, VCF1, RPS16, ENSG00000261054, CCDC39-AS1, LOC100505942, HYAL3, STOX1, DCAF8, PDE6D, HARS2, AFTPH, NME6, RNY1, NSMCE1, DYRK2, TOP3B, COL4A1, FTCDNL1, NRF1, ZNF496, AP001437.1, P4HA1,
MALRD1, SCLT1, A2M-AS1, PRKRIP1, TEF, ENSG00000272980, NAAA, CDR2-DT, ENSG00000274605, HOXA4, MYL5, ENSG00000279446, FAT1, CENATAC, ENSG00000257512, SMG7, ARL16, SEM1, CCS, NFE2L2, GBX2, PEDS1-UBE2V1, ENSG00000274086, HOMER1, NSFL1C,
UNG, PPARD, ESRRG, SGTA, PRKAA1, AC114956.3, LIPT2-AS1, DNMT3B, TMEM116, ENSG00000275613, SMCHD1, HDHD3, EIF4ENIF1, AKIRIN2, NDUFS3, HECW2, MTHFD2L, UBE2Q2P6, NR4A1, ASCC1, RPS3, SFPQ, RAD17, DUS4L, GART,
PIGP, ZNF487, TRAIP, STX8, PISD, UTP14A, MDH2, TIGD2, GGCX, DTD2, HMMR, USP3-AS1, HHATL, RNF168, ENOX2, CD247, AC133919.1, MFF, CZIB, AL109945.1, DHX32, CA11, PSORS1C1, IVNS1ABP, FAM24B,
CDK1, AC138393.3, ENSG00000270136, GLIS3, AC079305.1, SKIC2, MTHFS, IFT38, LRRC37A3, YAF2, PCM1, NECTIN1, ARIH1, SCMH1-DT, UQCRFS1-DT, RC3H1-DT, HSPBAP1, SEPTIN7P13, NBN, CAPNS1, CSDE1, RNU6-993P, NCK1, METTL22, SOCS6,
AGBL5, Z94721.1, ALKBH7, SDAD1P1, PFN4, RPS23, NCOA6, AJ009632.2, ZNF346, SULT6B1, CCN1, TBC1D13, LIMK2, HIPK1-AS1, RGL1, MET, FBXW8, SLC35A5, HLCS-AS1, FAM86GP, ENSG00000250049, ATP5F1B, EXOC7, YME1L1, DLX3,
SLCO4C1, ALG1, ENSG00000261553, VAMP3, DAP, ENSG00000260992, PIK3R3, LINC02722, TELO2, MBD3, PMF1-BGLAP, POLR3A, SCD, LZTFL1, SLC35F6, SUPT4H1, CAPN10, ARID5B, FBXO44, ENSG00000277967, MSL1, MCM3AP, TIMM21, CDHR2, JMJD4,
RFC1, IVD, ENSG00000258256, CHST8, TSHR, ITPK1, SRD5A1, FBXO41, TNPO1, POLR3K, HNF4G, SDCCAG8, ENSG00000227036, KRI1, PBLD, SSH2, IFT70A, APPBP2, ACBD4, KIAA0586, SMIM26, TCHP, TEN1-CDK3, LOC101928053, RABGGTA,
SNHG4, ZNF783, C12orf43, MIPEPP3, YIPF7, DNPEP, ALG2, ENSG00000254860, ANAPC1, UQCRC1, ACOX3, NUDT1, MED31, KATNBL1, PSME1, ENSG00000213160, GHITM, CCNL2, ENSG00000254348, TERB1, SH3BGRL3, LAMTOR5, VAMP1, COX18, RPS6KA5,
H2AZ2, TEAD4, GSTCD, AKAIN1, NEFM, DMAC2L, ENSG00000265008, RRAS2, BLOC1S2, MYH9, BCL2L12, FIBP, ENSG00000264070, HARS1, MCM3AP-AS1, ZBED6, ENSG00000255292, SPRYD7, ARFGAP3, MIR3180-5, SH3BP4, RHOT2, H2BC17, ENSG00000275630, PPM1F,
SNX30, TMCO1, PIGT, GEMIN6, TMEM256, JUNB, ZNF264, ITGA6, ASF1B, SP9, STYX, APEX1, SNX25P1, MICAL2, ENSG00000279584, NDC1, SRSF1, FYRD1, NCBP1, ALYREF, PCID2, MRFAP1L2, STRN, CUEDC2, PPP4R2,
SOWAHC, TRMT6, FARSA, FERMT1, NEK3, TBC1D10A, ENSG00000273179, MOCS2, ELP2, AL354892.1, MEAF6, LOC105376944, COPS8-DT, CKLF, FLVCR1, SMARCD3, DBN1, KIFC1, RABEP1, ENSG00000267140, GPS2, AASDHPPT, DFFA, PPP1CC, AC009097.4,
FRYL, PDCD7, LCIIAR, PGBD1, H2BC10, GSTO1, PYCR2, LRRC41, ADAMTS6, ZC3H15, ENSG00000197582, ELP5, CTC1, ENSG00000256028, MIR5708, ENSG00000224157, GSX1, DYRK3-AS1, FSD1L, ENSG00000261242, OLMALINC, CDKAL1, AP000753.1, LINC03034, ENSG00000232504,
IFRD2, ENSG00000254692, TRPM6, MATR3, ENSG00000259687, SEC62, ZNF784, CHCHD7, ENSG00000133961, GRB7, AC114488.3, NAPB, TBPL1, UBA5, AHDC1, MXRA8, RP2, ANKRD11, CCNB1IP1, ENSG00000275198, LINC03009, AHI1, COG6, PRKCA, SNRPD2,
H4C2, TRIM52, DENND2A, TTC14-DT, INPP5K, DAB2, PGBD4, IKBIP, GLRA1, LITATS1, FBXL2, KHDRBS1, SUB1, PALS1, UFSP2, ENSG00000224897, ZNF680, GNL3, ERN1, MCCC2, LDHA, STIM2-AS1, MIPEP, LOC105370532, DNM1,
JRKL, CCDC124, UBE2V2, TCAIM, RBSN, CHMP2A, TOMM6, WDR5, DENND5B-AS1, TCF19, EXOSC6, BICDL1, KDM7A, RBM33, EIF4G2, AGPAT1, NKIRAS2, SCAND1, ENSG00000233672, AC091045.1, MIR618, CAMSAP1, DYM, ENSG00000237126, AC245052.1,
ENSG00000276141, UGCG, ENSG00000277444, TAF6, AC020922.4, TTLL12, UGP2, AC145285.2, RNF139-DT, KIF1C, SAXO2, LOC105372705, FKBP14, TIMM10B, PPCS, STN1, NOL4L, CENPM, LOC124906712, RAD23B, AC023790.2, RPL7L1P8, VMAC, APLP2, CADPS2,
TRAM2, SOD1, YTHDF1, FRG1-DT, PRKD3-DT, TIMM50, MNAT1, DTL, ATP6V0A1, MIA3, ENSG00000272273, ENSG00000213888, GZF1, LNPEP, ZNF638, ENSG00000224040, ENSG00000226239, PRELID2, YIF1B, SHC4, ENSG00000255568, UBXN4, ALDOA, ENSG00000280367, SLC44A3,
DUSP18, ENSG00000255254, BTG1, CYLD, ANP32A, BLTP1, ENSG00000259215, AJ003147.1, PFKFB4, GTF2A1, AC006504.7, ZNF503-AS2, FOCAD-AS1, ALDH2, FOS, USP36, SLC67A2, FMNL2, GPALPP1, ENSG00000260806, TRADD, STK33, DNAAF4-CCPG1, DHFR, MXI1,
PRMT3, SLC39A14, HIGD1A, SNRPC, STK38, ZNF844, SCAMP4, MED15P9, SEMA3G, NEBL, ENSG00000206828, ENSG00000280032, NAGPA-AS1, KCTD13, GOT1, SH3D19, TAF10, HIGD2B, UQCC4, NDST2, AGXT, ZNF8-DT, ENSG00000214646, ASB7, GRWD1,
MZT2A, ZNF570, ZNF354A, CHD1L, KPTN, EHHADH, AC005520.5, C11orf58, ENSG00000273345, GLUD1P3, SMG6, SEC24C, RAB3A, CALB1, RPS14, ABT1, SOAT1, SLTM, ZCCHC3, SNORD55, ERI2, ENSG00000231856, HSD17B8, PAIP2B, TP53RK,
ASPSCR1, IGFBP1, MCM2, EFNA4, AC016257.1, TMEM223, SH3BP2, CCM2L, PTRH2, MLST8, MINK1, RRP7BP, ARL14EP, ENSG00000279708, NSRP1, SUGCT, ENSG00000271888, FAM227B, RAB40C, ZNF664, CCDC87, CARS1, MRPL10, GTF3C1, SETD5,
ENSG00000105793, NR4A2, ARL6IP4, SHPRH, RAB33B, ATP7A, AC068473.5, BCORL1, TBC1D24, ZKSCAN8, ANKRD12, ZFTRAF1, NUDC, C4orf46, ID2-AS1, SAT1-DT, HNRNPH1, URM1, FDXACB1, ZXDC, NSUN2, LRP2BP, MLLT1, RBFA, MTG1,
SOCS5, SCGN, CMTM6, VPS35, BOP1, TBXAS1, CNOT10, ALG10B, CSNK1D, ENSG00000255236, REPIN1, SPRY4, DHRS4-AS1, ENSG00000281311, ENSG00000248275, ECE2, ATF7IP, YOD1, PCDHGB1, NFIL3, DNASE2, TMEM143, RACK1, ENSG00000267314, CALR,
TJAP1, LAS1L, LIPC, ENSG00000225511, ADAM9, EDRF1-DT, POU6F1, ISOC2, ENSG00000272869, FBL, GLUL, ENSG00000231770, POLD3, KLHL31, SNRNP200, ATF3, DLX2, EAF1, PSIP1, RNU6-1080P, BTBD19, SLC3A2, SRBD1, MMUT, ANXA2R,
PRKAB1-AS1, LINC01730, P4HA2, GPR143, MTBP, EZH2, SETD3, ETHE1, ZNF571, ZNF321P, ITGB1-DT, PRRG2, LAMTOR3, CERK, SGSM2, PDIA6, SLC38A2, AL138831.1, ASGR1, SKIDA1, ACKR2, URGCP-MRPS24, SLC66A1LP, CYB5D2, ZNF562,
TBCD, CPSF3, SLC12A1, AC106739.1, TMEM268, DKKL1, NEAT1, ASNS, ZFYVE16, RPS24, ARHGAP44-AS1, ZNF787, BAG4, RPAP2, DAD1, MRPL33, ATP5PO, FBXL17, GTF2H4, SPATA6L, KIAA0753, TMTC1, SERPINI1, THAP7, ZNF780B,
TIGD5, ENSG00000248668, TMEM123, NUBPL, NUB1, SELENOK, SEC24B-AS1, RPL4, ALG13, AC022509.3, LOC100419318, RNF215, SMC4, SNX33, TIMM8B, ENSG00000176124, PHLPP1, ATP2B1, PPM1K, PKD1P6, LHX3, RTRAF, AC087289.2, ATP6V0A2, MED13L,
CASC9, MOB1A, HIGD2A, POU2AF1, FEM1B, AC004803.1, CBR1, NEK2, ENSG00000249494, ETNK1-DT, FABP1, NBPF9, HSPH1, EBNA1BP2, DCAF15, TASOR, ZNF700, CFAP43, RAD52, NHP2, CUX1, FBXO21, POLR3H, HRH3, ENSG00000267002,
PARD6B, ZNF792, IDH3A, ENSG00000233509, LRRC63, IRF3, CCNG2, ENSG00000280440, THAP3, WAS, CDCA2, ZFYVE26, MTRFR, DAB2IP, RAB18, ELOVL2, NDUFAF5, CDC20, AL449266.1, CRTAP, SNORD46, DEPDC5, BYSL, DPY19L3, PXYLP1,
AP002433.1, KHSRP, CEP20, CMTR1, ENSG00000181135, RPL15, UBE2Q2, TBR1, SIGMAR1, SP4, CBX4, ENSG00000267334, MRFAP1L1, AC104187.1, LOC122526780, TRMT1, TECPR1, GFM1, DAP3, USP9X, ENSG00000151327, AL391069.3, PPP1R13B-DT, ENSG00000260742, ANKDD1B,
SYNDIG1L, GPATCH2, FHDC1, ZFYVE1, CENPQ, CPEB2-DT, MITD1, UBE2D2, MRPS34, ENSG00000265888, U2AF2, ENSG00000231188, CD2BP2, ENSG00000258957, PPP3CA-DT, BRD4, DMTN, EFHD2, AC010997.2, LOC105369147, FHL1P1, OGT, DUSP4, HP1BP3, AL161937.1,
YTHDC2, C6orf120, PNPLA8, PCDHGC3, HERC3, PAIP2, CDK13, LRRCC1, TADA2B, MRPL2, SLC49A3, GRIN2C, LSM14B, TAF13, ZNF569, AC009163.7, ENSG00000260219, TTC3, DYNLT3, ZNF839, LOC124903629, FAM120A, MTCH1, SECISBP2L, MIR1915,
TRIM25, TPRA1, EML6, SLC5A4-AS1, HLTF, DNAAF4, AC139530.1, RPL23, ARHGAP1, KCTD5, TVP23B, PKP2, SUN2, MCM7, SELENOH, PJA2, RALGAPA1P1, RCBTB2, PPIB, MNS1, WDR12, IDH1-AS1, SCNN1A, PCDHB2, AC098934.4,
SUGT1-DT, ALKBH1, UTP25, MTLN, EXOSC1, ENSG00000267676, SNX9, ATOX1, ZNF580, KIF27, CENPC, ZNF461, RFX2, DENND6A, RTN3, EPDR1, ABAT, PDE7A, CASP9, KLHDC1, NFKBID, ATOH8, THEM4, QSOX2, ENOSF1,
ENSG00000260430, TEX261, TMEM64, CCDC71, ENSG00000262481, BRD9, EPHA2, TAOK1, AF129075.2, MAP7-AS1, TMEM135, ENSG00000224418, MEIS2, SDHAP2, SREBF1, FNBP4, DPH1, AFG1L, KANSL1L, LINC03126, CHROMR, AC254633.1, SLC19A1, RAB9A, HSD17B4,
NCSTN, MIR3613, CA14, FBXO5, TFB1M, EIF2AK3-DT, AL359878.1, ENSG00000228274, XPO5, ENSG00000279114, LIPT2, RESF1, S100A13, MRPS6, TBC1D14, LRP5L, STAU2, LFNG, FMNL3, TNFRSF14, AMOTL2, AKIRIN1, SELENOW, ENSG00000181741, EPN1,
MRPS16, ING5, MIR4449, GPR6, ANKRD13D, MPND, AKAP13, ZSCAN26, ENSG00000254732, HTR5A, ZNF491, B3GNT2, FKTN-AS1, ARGLU1, DNAJA2, SNRK, TLCD3B, COX20, RAG1, RFC5, TTC1, C8orf82, VLDLR-AS1, ENSG00000280671, AC027763.2,
AGMAT, ANO7, ENSG00000263307, ATP5F1E, TINAGL1, KAT14, ZNF582, LOC105371062, ELP4, DDB2, CUL2, PON1, ONECUT1, CMTM3, IQCH, PDLIM7, LOC105372480, XKR4-AS1, ARRDC4, Z93930.3, MZF1, ZNF614, LINC00680, ENSG00000218617, PIKFYVE,
FOXRED1, RNASEK-C17orf49, SNX2, BAZ2B, AC018926.2, PPP1R13L, MYO1B-AS1, LACC1, SKIC8, COX7C, DGKQ, ENSG00000255121, ENSG00000229947, FBXL15, ENSG00000283321, TNKS2-DT, EMC7, TNFAIP8, CFAP97, NEMP2, REX1BD, UBB, RECQL, GGT7, RMP24,
STPG2, BAIAP3, KRABD5, SPDL1, RNF7, MPZL2, ENSG00000280303, PPP1R2, ZNF316, RNU2-17P, NPAS2, CORO7-PAM16, RBBP9, MAPK3, ENSG00000260018, KANK3, NCKAP5L, SUCO, TCAF1, MMP23B, RNF103, FBXO4, GOLGA2, VSTM2A, MAZ,
PEX16, DUS2, SYCE2, RASSF4, PLOD1, CNTRL, PNPLA4, LRRC71, TMBIM4, ENSG00000171570, SLC41A3-AS1, ZNG1E, AVPI1, ENSG00000231113, MRPL40, RHOF, CCDC150, AP4S1, YWHAB, KIFC2, ZNF892, LRP4-AS1, ZBTB3, XPC, DNAAF19,
JPX, RHCG, SHLD2, ANXA3, GSEC, CBX6, LINC01962, HYOU1, TMA16, HSPA2-AS1, ERBB2, CAPN7, ST20, ZNF146, TWF1, SAMD15, TREH, ORC6, RETREG3, TNFRSF11B, ROCK1, PPM1B, CEP350, CDKN2D, PIGO,
ARF4, NUDT9, TMEM185B, GRIPAP1, SH2D2A, ANAPC10, PDIA5, DRC8, AC005837.4, MSH5-SAPCD1, DYNLT4, MTFP1, PHIP, TMEM106B, PLAG1, TRNP1, IL12A, XPNPEP3, IKBKG, LINC01852, SCG3, BAIAP2, VIRMA, AASDH, RPS6KC1,
OSCAR, TGFB1, SNRPA1, HNMT, ANKS3, WDR83OS, AC074032.1, RAD9B, MAGOH-DT, JTB, SNORA63, TMEM129, FFAR4, SLC52A3, EXO1, ZBED1, RIGI, YIPF1, ENSG00000253477, AKAP19, ZBTB41, ENSG00000260537, SCAANT1, CSAD, MAP2K6,
ALDH1B1, CCDC71L, CTNNB1, FAM193B, CIAO1, GNPDA2, NBEAL1, MKLN1-AS, ENSG00000203497, SPTSSB, COX6B1, PSEN1, HHATL-AS1, GEMIN7, GIPC1, RBM3, XTBD1, EDEM3, PDCD5, LINC01970, PI4KAP1, NEMP2-DT, RPUSD2, LIN28B-AS1, SNTG1,
USP1, ALDOC, WTAP, SELENOOLP, ROMO1, TIPE1, SOBP, MED9, ENSG00000004866, POGLUT1, NPC2, EXOSC5, SCN9A, RXYLT1, GTF2A1-AS1, AARS2, PDE11A, FRG1JP, CPLANE1, GIPC2, CHFR, SETX, LSM2, GALK2, ENSG00000246560,
SRGAP2B, HSP90AA1, NTN4, MFSD6, S100A4, SLC9A7, ESCO2, BLM, MARCHF5, PLEKHM3, ZNF852, AKR1A1, AC137630.3, BIRC6, BPGM, TPT1, KRCC1, LARS2, AKAP7, ACAD11, DPH2, BUD31, SHC1, POLR1B, EMC2,
DROSHA, PGAP4, PAXIP1-DT, DPY19L1, EWSR1, TUBB4B, LZTR1, SESN1, SCMH1, LEPROT, MIS12, NDUFA12, CTCF, ENSG00000269837, STXBP5-AS1, USP2, ENSG00000248334, IDI1, ZNF3, ENSG00000239969, CCAR1, GTPBP3, TGDS, ANKRD20A5P, ENSG00000203321,
ERP29, GOLPH3L, ENSG00000271616, MSTO1, NXF1, CPLX2, MTPN, HS6ST1, KRR1, NR2F6, COL18A1, PTCD3, ILRUN, ENSG00000283619, HEXA-AS1, VPS37C, LTBP3, CD101-AS1, SEC24A, RRP9, KCTD6, VTRNA1-3, SH3BP5L, ECHDC2, ENSG00000279799,
ENSG00000261220, PBX3, CDKN1C, RGS9, POLR2J4, PRUNE2, ZNF317, CHMP1A, RPS15, SH3TC1, PSRC1, AC011466.1, TRIM14, EVI5, ENSG00000203546, ENSG00000230530, ENSG00000213204, ZNF182, CAMLG, TIMELESS, SETD6, SOS2, GCLC, ENSG00000253917, TP53BP2,
ENSG00000262633, ZNF654, HMOX1, RPLP0, AC005609.5, CFAP20, DAPK1, AMDHD2, MCM9, PRKAR1A, ENSG00000223398, BLOC1S3, ACTL6B, GAPDH, RNF138, ENSG00000279227, ISG15, NIPAL2, MIER3, ZNF428, TCF7L2, ENSG00000258465, TIAL1, PTBP3, BRIX1,
AC078846.1, ENSG00000156273, PRKDC, KCNJ10, EIF4E, PROX1-AS1, HOTAIRM1, NGLY1, ENSG00000258665, RPRD1B, BAIAP2L1, EEF1G, MRPL4, BCAP31, LINC01569, FRG1HP, BRWD1, ZNF324B, NOB1, GOLGA7B, AP005329.3, ENSG00000274259, UBE2F-SCLY, SNORD12B, MYO9A,
NKAIN1, INPP4A, PPM1K-DT, FAM86EP, METTL1, SLC46A1, WRN, ZNF641, SLC6A12, NFIA, ENSG00000279609, SNORA16A, CEACAM16-AS1, AGGF1, C1D, MCUB, ASRGL1, CRELD1, STK17B, SPINDOC, PARP3, ZC3H12D, TEX9, CALB2, C1GALT1C1L,
AC135050.5, PBRM1, S100P, TANC1, NFKBIA, C1QTNF6, CHTF8, ANKRD34C-AS1, AL592295.4, LOC105373974, RARG, AC034102.3, RNU12, SMIM30, PLEKHF2, PLEKHA8P1, DDR1, SLC31A2, WDHD1, ENSG00000257135, TNPO3, PEF1, NDUFA6-DT, ENSG00000280233, HEG1,
RPSAP46, SET, EXOC1, COG3, ZNF500, MKLN1, AL138966.2, CDC6, KCTD3, ENSG00000235021, HSF2BP, FCGRT, CHCHD1, SPG11, ANGPTL8, POLR2B, NAMPT-AS1, RN7SL2, BCL2L14, MIDN, ZKSCAN5, SLC12A9-AS1, ENSG00000258777, TBC1D19, SLC6A9,
ARRDC2, RIC8B, COMMD7, GDAP1L1, LINC01844, TMEM18, FAM161A, OSCP1, ALAS1, HCG27, NUTM2A-AS1, ENSG00000253535, ENSG00000228323, RNF145, SLC25A40, SLC25A4, CYB5D1, MAP3K10, RNF20, AC092468.1, MTX3, POGZ, SMG1P3, TMEM232, MTFR1,
GSE1, ENSG00000277511, BCDIN3D-AS1, NUP93, DHX8, PPP3CC, PTCD2, ANKRD16, ZNF697, PHF19, VAX2, MRM2, WDR47, ENSG00000100101, SLC28A2-AS1, IFT54, ZNF114, ZNF20, PRPF40B, AC254629.1, GSTZ1, LAD1, RAD54B, EXOC2, C1RL,
CHD2, MRPL30, TOLLIP-DT, ZNF516-DT, SMCR8, ENSG00000272677, TMEM169, GOSR1, CAPN10-DT, ENSG00000261595, PACSIN2, TEX14, MRPL24, LYRM2, AC073263.2, ENSG00000262099, EPB41, C9orf40, VPS41, FAM3C, NIP7, TAFA2, SUDS3, MLEC, AC133550.3,
OARD1, PPP6R2, MYNN, USE1, DAZAP2, RWDD2A, BNIP3L, ZNF714, ENSG00000233008, PTPRZ1, NUDT4, MEF2D, MARS2, RXFP3, PSMC4, LOC101927609, C6orf62, FNIP2, ENSG00000258285, CHTF18, CBR3-AS1, INSYN1, MVK, CHD8, ZNFX1,
DCAF13, APIP, AL161756.1, RCL1, LINC02614, EXOG, ENSG00000238166, PLLP, KCNB1, FALEC, DYNC1LI2, STAM, TNFSF12-TNFSF13, EIF2AK4, TNFRSF19, ENSG00000260498, BRD3, QSOX1, TMEM179B, MIMS2, DDX51, CWF19L2, CCT5, CEP63, RPAP3,
KCNIP2-AS1, CPN2, LIAT1, SUPT5H, SLC19A2, POLH, USP3, DPP9, FZD5, TANGO6, ENSG00000260714, DIAPH3, OXCT1, PLAGL2, SRRM3, SUMO1, SLC20A2, HSPBP1, TPD52, MIDEAS, ENSG00000251450, LINC01276, BOLA1, FASTK, PDXP,
HEATR1, AKAP8L, TCF12, AC004522.3, NAA30, POLR3D, ID3, HERC1, PRMT9, FHIP1A, ENSG00000237451, ENSG00000228265, ENSG00000277460, SQSTM1, LDLRAD4, BTF3, ENSG00000262001, ENSG00000276538, POLR3E, RORA, FOXK1, ENSG00000228616, TOR1B, ENSG00000256966, MRPL43,
ZNF25-DT, PRRC2C, DENND6A-DT, SMG1, CCDC18, MAT2B, ENSG00000271741, LIG3, RER1, CTDNEP1, TOE1, CFAP61, COPG1, NOAZFP, IPMK, WDR6, ENSG00000223653, GSS, PRKCD, AL109811.4, EEF2, TNFRSF10B, LRRC58, PHGDH, KIF15,
SRA1, NCK1-DT, ENSG00000229766, CFAP184, EPC2, ZNF692-DT, TK2, IDNK, ITGB4, CDH23, NDUFA13, CENPS, H2AC11, AC002470.1, ALOX15, ZNF789, AC051619.8, APTR, AC078909.1, HSCB, XPO4, YAP1, LYSMD4, POFUT1, COX11,
XYLB, FBXW2, PPP1CA, VASN, AL365436.2, ENSG00000264545, LINC01902, LINC02259, SBNO2, ZFP1, TAF1B, FBXO2, ADAM22, AC147067.1, TEX14BP, ENSG00000259685, LINC02166, CNOT12, ENC1, LLGL1, SLC25A48, SALL4, LRPAP1, PRPSAP2, CCT3,
VEGFA, ALG9, CDC42BPA, ST6GAL1, VSNL1, ASAH1, EVA1A, PDGFRB, ZNF737, TOLLIP, ZNF248, B4GALNT1, SP3, PGCKA1, EHD2, TMCC1, VPS51, PSMA6, CRAT, DNAJB6, NUP98, MTERF2, CROT, CCDC191, MRFAP1,
OTULIN-DT, VCPIP1, DNAJC19, CEP164, FGFR2, EPOR, HSD17B7P2, POLR1HASP, TMEM30A-DT, ZNF425, TMEM214, ELOVL3, RALGDS, KRABD3, CHMP4A, ENSG00000251396, MAMSTR, GGN, DIPK2A, SHARPIN, MRPL20, MAK16, LOC124903031, RAD51C, CCDC170,
PDK2, RPS10-NUDT3, NAA20, SNRNP48, TRMT5, DNAJC30, RN7SL688P, C14orf119, ENSG00000263293, NEURL2, MIR615, AL139230.1, WDR74, SLC25A39, BRME1, VHL, C2orf76, ENSG00000273796, NPEPPSP1, LIN54, MIR1302-3, SMAD2, SPRED1, EIF4A1, EFHB,
AC016588.1, HGS, AC092119.3, CDC42SE1, PFDN5, COPS7A, ELP3, ARHGEF17, OGA, GAREM1, ATP5MG, ERCC8, CROCCP2, TMEM126B, BCL6, ENSG00000257303, AL136301.1, SOX2-OT, AC091271.1, RCOR1, HILPDA, RGS14, HES1, FAH, ZNF79,
DEPDC1B, SEC22B, PACS1, TAF1C, ARHGAP5, TSTD3, PABPN1, ELOF1, NFKBIB, PSMD8, TTLL1, HEATR3, CYB5R1, INO80B, WDR11, RN7SKP175, AC134043.2, TSSK6, KDM1A, STAT1, WDR5B, FCHO1, SMG9, ENSG00000169084, SYPL1,
WDR62, OGDHL, CLHC1, RDM1, FAM21EP, VPS13B, RAB27A, LINC02949, PGLS-DT, AC022007.1, EEF1A1, KMT5B, CASTOR3P, GEMIN2, WDR91, ENSG00000163602, NECAP1, MCF2L, VWA1, HPS3, ENSG00000269749, ZSWIM4, ANPEP, ENSG00000197670, H2AC8,
RBP5, HAVCR1, ZFX-AS1, RPL10A, PPIEL, PTPRD-DT, PDK1, GOLT1B, ECT2, COX14, CCDC12, RFESD, WDR45B, GADD45B, ARPC5, ZNF106, SEMA3B, HNRNPM, TOMM22, CDCA5, ZNF219, AL136376.1, HEXIM2, ANKS1B, SHMT1,
AMER3, CERS6, MIR6089, HOXA1, KIF5B, ENSG00000272146, PRH1-PRR4, COL19A1, MLKL, MIR1538, FAM107B, GRIK4, RERE, FNIP1, HBP1, OSBP, ZNF333, CCNC, ZNF8, RAD51AP2, TMED7, RMI2, ENSG00000273155, AC132872.1, RARS1,
ZNF786, NUCB2, NHSL1, SPRYD4, IRF2, IRAK4, MYCBP, RAPGEF6, PARP12, ZNF692, STXBP5, QTRT1, RCHY1, AL080276.2, SCAND3, MIR924HG, SLC39A10, COPRS, CNOT1, CCDC171, CHID1, HSPA8, ATP13A1, HIBADH, AD000671.3,
S100A6, GPX1, NELFE, ATP13A3, JAG1, AC016738.1, KLHL18, ENSG00000267278, ENSG00000255104, RASSF8-AS1, MIR3663, ZSCAN20, JPT1, ZNF445, ZC3H14, FLRT3, Z95114.4, TMED1, SRD5A3-AS1, TMEM203, RPL7A, TSEN15, DZIP3, EHD1, KIAA1191,
SLC22A5, BPHL, COTL1, ADIPOR1, AL513320.1, AP001267.1, CDK3, ARID1B, CCNL1, GPX3, SNHG31, ENSG00000245904, AL360270.3, DNTTIP1, PPIC, TTC28, KCNIP3, RHBG, AC080013.5, GNB1-DT, PFDN6, NUP43, ZNF169, CTNNBIP1, TIMM23B,
SOX6, EPHB3, FKTN, LRATD1, RIT1, ENSG00000235790, DLD, CDK11A, SURF1, IQCE, COMMD2, CCN2, MON1B, SMPD4BP, ADRB1, ZNF790, ENSG00000268790, DDX55, SAP30BP, AC090115.1, SEZ6, PFN2, DHX37, HEXD, MIR3180-4,
EPM2AIP1, SUGP2, ENSG00000275674, AC006449.6, KAZALD1-DT, ACP1, ENSG00000260778, ZBTB10, SIK2, AL357314.1, TMEM200A, NLGN1, CALM3, DOP1A, TMOD1, CLSTN1, NEMF, USP48, PCNX3, ENSG00000252850, CASC3, ENSG00000266933, ZNF708, BSN, PPM1N,
TASOR2, ENGASE, ZNF770, HSPA1B, BMPR1A, RNF32-DT, CORO1C, AIRIM, ENSG00000255968, GPR85, AL512625.2, MASTL, AGTRAP, ZFP36L1, ELMOD3, CRBN, KCNK12, AC010504.1, MIR22HG, LOC124902769, SCARNA16, XXYLT1, PBK, RNA5SP155, MRPL47,
GOLGA7, TSTD2, CAPRIN1, APEH, CISD1, ENSG00000238287, POFUT3, TXNRD2, ENSG00000248461, MAGEB1, SETD2, MECOM, TAOK2, IL6ST-DT, CRTC3-AS1, PRPF19, MAP7, COSMOC, MICAL3, RHBDD1, COPZ2, PPHLN1, ENSG00000273299, ENSG00000260729, SLC35E2B,
TAF4, C11orf91, H4C13, NCOR2, PSKH1, SEPTIN7-DT, SACM1L, UAP1L1, PAFAH1B3, SNHG25, EXO5, H1-4, COA1, HSD17B6, DRAP1, TOP1, CAPN1, ENSG00000232065, SIX4, COG2, ENSG00000255921, MBD6, CAMKK2, ATP6V1G2, PPM1G,
QRICH1, CDC50A, EXPH5, ENSG00000276116, VPS54, USP45, YPEL3-DT, GPATCH4, POLR3B, PXN-AS1, ACD, LINC01586, TMEM38A, AF213884.3, RAB30, NAGK, ENSG00000231920, SMPDL3A, RNF32, ADM, OSBPL9, USP32, FAM53A, ZNF644, DTNB,
JOSD2, BTG2-DT, HSPB1, ENSG00000225398, MCCC1, MED15, HEMK1, APH1B, CCDC86P2, RN7SL832P, IGF2-AS, TICAM1, ENSG00000226200, GFER, C2CD4A, CCT6P3, RPL35A, SNORA14B, SNHG12, MPC1, TUBB2A, MAFK, AP000892.1, RHOBTB1, LOC100506235,
GUSBP1, TUBGCP3, ENSG00000249819, RAB29, L3HYPDH, CACNA1G, H2BC7, CHD1, FLYWCH2, AC002310.4, LSR, C5orf15, B4GALT3, PKD2, BBX, PLD6, HMCN1, ENSG00000197912, LEMD3, GNA11, RNF111, ZHX1-C8orf76, DDX27, NSD2, FAM86B1,
ZNF773, ENSG00000262583, DAB1, ENSG00000228293, KLHL12, GTF2IRD1, ENSG00000264772, KLHL21, MTIF2, USP46, CRYZL1, MAP3K14, ENSG00000263370, IGLV1-51, ENSG00000214999, RUNDC1, GLYR1, AC008434.1, MTRES1, MED23, THOC1, MAF, WDR81, HSF4, PYCARD,
GPR17, DXO, AL049780.2, AC009961.1, NUF2, MOGAT3, COG1, DNAJC8, ZNF528, ENSG00000188646, GCDH, AC110769.1, TMEM87B, SPARC, COL7A1, SRSF10, AL353732.1, ST3GAL1, TFIP11, ANXA2R-AS1, ALDH18A1, IFT57, SAMD11, DCUN1D4, C11orf97

Factor: MXD3 (MAX dimerization protein 3)
